GO term: negative regulation of endosome to plasma membrane protein transport
Species: Danio rerio
Database: Gene Ontology annotations
Description: Any process that stops, prevents or reduces the frequency, rate or extent of endosome to plasma membrane protein transport.
Identifier: GO:1905750
Synonyms: down regulation of endosome to plasma membrane protein transport; down-regulation of endosome to plasma membrane protein transport; downregulation of endosome to plasma membrane protein transport
Parent terms: is a negative regulation of intracellular protein transport; is a negative regulation of protein localization to plasma membrane; is a regulation of endosome to plasma membrane protein transport; is a negative regulation of endocytic recycling
Regulates: negatively regulates endosome to plasma membrane protein transport
Aspect: biological process
Evidence codes: ISS sequence or structural similarity

Genes annotated directly (1):
- aldh7a1 (aldehyde dehydrogenase 7 family, member A1): involved in, ISS
